adenosine to inosine editing
Sus scrofa, Gene Ontology annotations

The conversion of an adenosine residue to inosine in an RNA molecule by deamination.

Identifier: GO:0006382
Parent terms: is a base conversion or substitution editing
Child terms with annotated genes: tRNA wobble adenosine to inosine editing (1)
Aspect: biological process
Evidence codes: IBA biological aspect of ancestor; IEA electronic annotation

Genes annotated directly (5):
- ADARB1 (adenosine deaminase RNA specific B1): involved in, IEA
- ADAR (adenosine deaminase RNA specific): involved in, IBA; IEA
- ADAD1 (adenosine deaminase domain containing 1): involved in, IBA
- ADARB2 (adenosine deaminase RNA specific B2 (inactive)): involved in, IBA
- ADAD2 (adenosine deaminase domain containing 2): involved in, IBA

Complexes and other annotated entities (2):
- lncRNA (ENSSSCG00005043110.1): involved in, IEA
- lncRNA (ENSSSCG00015065673.1): involved in, IEA

Further genes annotated to more specific terms (1):
ADAT2
